# tachypnea

Organism: Mus musculus (genes given as human orthologs)
Source: Harmonizome dataset MPO Gene-Phenotype Associations
Set type: phenotype
Association: gene-phenotype associations from phenotyping studies of knockout mice
Measurement: association by various assays depending on phenotype

Very rapid breathing. (Human Phenotype Ontology, HP_0002789)

Genes (9):
BRAF CHD2 DNM1L FOXD1 ILF3 LMNA MECP2 TLX3 TPP1

Link: http://www.informatics.jax.org/searches/Phat.cgi?id=MP:0005426
